Organism: Xenopus laevis
Source: Alliance of Genome Resources disease annotations
Evidence codes: IEA electronic annotation

Associated genes (2):
- serpina1.L (serpin peptidase inhibitor, clade A (alpha-1 antiproteinase, antitrypsin), member 1 L homeolog): implicated via orthology, IEA based on SERPINA1 (Hsa)
- serpina1.S (serpin peptidase inhibitor, clade A (alpha-1 antiproteinase, antitrypsin), member 1 S homeolog): implicated via orthology, IEA based on SERPINA1 (Hsa)

Disease: chemical colitis
A colitis caused_by introduction of various chemicals.
Identifier: DOID:0060186
Parent terms: is a colitis
